Organism: Mus musculus
Source: Enrichr library MGI Mammalian Phenotype Level 4 2024
Set type: genes associated with a phenotype
Resource: http://www.informatics.jax.org/

Genes (13):
Apela Chm Colgalt1 Fubp1 Gab1 Itgb8 Mapk1 Myh9 Nodal Nsdhl Numb Slc38a4 Ubr4

Set: Thin Placenta Labyrinth MP:0011523
